Organism: Mus musculus
Source: DoRothEA, low-confidence levels D and E
Confidence scale: A (highest, curated) to E (lowest, predicted from motifs or co-expression)

Confidence E, positive mode of regulation (465):
1110059E24Rik, 1700003E16Rik, 4930503L19Rik, 4933427D14Rik, Abca6, Abi2, Abraxas1, Abtb1, Acbd6, Acd, Agbl3, Agbl5, AI597479, Akip1, Amot, Amz2, Ankar, Ankmy2, Ankrd13d, Ankrd44, Ankrd6, Ap3m2, Ap4b1, Apaf1, Aph1b,
Aph1c, Aplf, Arhgap19, Arhgap44, Arhgef6, Arl10, Arl6, Arl6ip6, Arpin, Atf7ip, Atg12, Atg4c, Atm, Atp1b2, Atxn3, Atxn7l1, AW554918, B020011L13Rik, Baz2b, Bbof1, Bbs9, Bbx, BC049715, Bhlhb9, Bicral,
Bivm, Bloc1s5, Bmi1, Bmp4, Bptf, Brd10, Btbd8, Btn2a2, Btrc, C1qtnf7, C2cd3, C2cd5, Carf, Casp8ap2, Catspere1, Cbln3, Ccdc152, Ccdc171, Ccdc191, Ccdc28a, Ccdc30, Ccdc66, Ccdc74a, Ccdc90b, Ccdc92,
Cdan1, Cdc16, Cdk19, Cdkn1b, Cep112, Cep120, Cep126, Cep162, Cep164, Cep170, Cep19, Cep290, Cep295, Cep44, Cep57l1, Cep68, Cep89, Cep97, Cetn3, Chd3, Chst12, Chst14, Cibar1, Clasp2, Cnpy4,
Cntln, Cntrl, Coa5, Cox11, Cpeb1, Crbn, Creb1, Creb3l4, Crebl2, Crmp1, Cryzl1, Csnk1g3, Ctps2, Cubn, Cyp2u1, Czib, Dcaf17, Dema1, Dennd10, Dffb, Disp1, Dmtf1, Dmtf1l, Dnaaf9, Dpy19l4,
Dram2, Dtwd1, Dut, Dync2li1, Dzip3, Ecm2, Efcab7, Efhc1, Ehmt2, Eif2ak2, Eif2d, Eif4g1, Eif5a, Elp2, Ercc3, Ercc5, Evc, Exd2, Exoc1, Ezh1, Fam111a, Fam117a, Fam117b, Fam149b, Fam161a,
Fam171b, Fam216a, Fam227b, Fam228b, Fancg, Fbxl2, Fbxl4, Fbxo17, Fig4, Fkbp7, Fmr1, Fpgt, Fut8, Gab1, Galnt11, Gatad1, Get1, Glt8d1, Glt8d2, Gmpr2, Gnb5, Gopc, Gprasp2, Gpx8, Hacd4,
Heatr6, Helq, Hemk2, Herpud2, Hmgcll1, Hnmt, Hps3, Hsd17b11, Hsdl1, Hspa9, Ice2, Ids, Ifng, Ift46, Ift74, Ift80, Igip, Il2, Ing4, Inpp4a, Ints4, Invs, Iqck, Jam2, Katnal1,
Kbtbd3, Kctd7, Kidins220, Kif3a, Kif3c, Klf8, Klhdc1, Kmt2a, L3mbtl3, Lca5, Letmd1, Lias, Lipt1, Lix1l, Lrch3, Lrrc27, Lrrc37a, Lrrcc1, Map3k12, Map3k4, Mapk3, Marf1, Mbd5, Mboat2, Med7,
Megf6, Mettl4, Mettl6, Mex3b, Mindy2, Mindy3, Mitd1, Mlh3, Mllt3, Mns1, Morc3, Morn4, Mphosph8, Mpv17, Mta3, Mtnap1, Mtx3, N4bp2l2, Naalad2, Nab1, Nap1l1, Nde1, Nek1, Nek11, Nhlrc4,
Nkap, Nmnat3, Nmt2, Nol8, Nphp1, Nphp3, Nsl1, Ntan1, Nudt3, Nvl, Ogg1, Orc3, Osgepl1, P2rx7, Pabpc5, Parp11, Pbx3, Pcm1, Pcmtd1, Pcmtd2, Pcnx4, Pcyox1l, Phf14, Pigc, Pip4k2b,
Pla2r1, Plcd1, Plxdc2, Plxnc1, Poglut2, Pogz, Poli, Pon2, Pou6f1, Ppm1k, Ppm1m, Ppp1r21, Primpol, Prmt2, Psip1, Ptcd2, Ptgr3, Purg, Pxk, R3hdm2, Rab28, Rad51d, Rarg, Rasa1, Rassf9,
Rbl1, Rbm41, Rbm43, Rbmx2, Rbpj, Rcbtb2, Resf1, Rftn2, Rgl2, Rnasel, Rnf144a, Rnf146, Rufy2, Rufy3, S100pbp, Sanbr, Scai, Sdccag8, Sema4f, Senp7, Setdb2, Sh3yl1, Slc24a1, Slc29a3, Slc35a1,
Slc35a5, Slc35e2, Slc38a6, Slc39a10, Slc40a1, Slc66a3, Slfn1, Slfn2, Slfn3, Slfn4, Smarcal1, Smc6, Smim14, Smim8, Smurf2, Snrnp48, Snx14, Sos1, Sp110, Spaca9, Spata6, Spata7, Spef2, Spin1, Spmip4,
Srgap2, Ssbp2, Stambpl1, Stard3nl, Stx7, Sufu, Supt20, Supt3, Swt1, Tasor, Tbc1d19, Tbc1d5, Tbck, Tbx19, Tcea2, Tceal8, Tceanc, Tceanc2, Tcfl5, Tctn1, Tctn2, Tdrd3, Tdrd7, Tdrp, Tet1,
Tfcp2, Thyn1, Tk2, Tlcd5, Tmem107, Tmem14a, Tmem185a, Tmem260, Tmem50b, Tmem71, Tmod2, Tnk2, Togaram1, Tpgs2, Traf1, Trank1, Trappc2, Triqk, Trmt10b, Ttc21b, Ttc5, Ttll3, Tubg2, Tulp3, Txlnb,
Ube3b, Ubtd2, Ulk2, Usp4, Usp49, Vipas39, Vma22, Vps41, Vps50, Vps8, Wbp1, Wdr41, Wdr48, Wdr54, Wdr70, Wipf1, Xaf1, Yeats2, Yipf4, Zbtb1, Zbtb25, Zbtb26, Zc2hc1a, Zc4h2, Zcchc7,
Zdhhc17, Zfp14, Zfp141, Zfp182, Zfp2, Zfp251, Zfp260, Zfp28, Zfp280d, Zfp286, Zfp30, Zfp322a, Zfp346, Zfp354c, Zfp37, Zfp386, Zfp397, Zfp422, Zfp445, Zfp457, Zfp512, Zfp558, Zfp595, Zfp62, Zfp637,
Zfp638, Zfp69, Zfp719, Zfp738, Zfp78, Zfp82, Zfp953, Zfta, Zfy1, Zfy2, Zkscan7, Zmym1, Zmym4, Zscan26, Zswim7

Transcription factor: Zfp90 (zinc finger protein 90)
